# microtubule minus-end

Organism: Xenopus laevis
Source: Gene Ontology annotations
Aspect: cellular component
Evidence codes: ISS sequence or structural similarity

The end of a microtubule that does not preferentially grow (polymerize).

Genes annotated directly (1):
- camsap1.S (calmodulin regulated spectrin associated protein 1 S homeolog): colocalizes with, ISS

Identifier: GO:0036449
Synonyms: microtubule minus end
Parent terms: is a microtubule end
